# STAT3 1855785 ChIP-Seq MESCs Mouse

Organism: Mus musculus
Source: Enrichr library ChEA 2022
Set type: target genes near binding peaks of a transcription factor in ChIP experiments
Resource: https://maayanlab.cloud/chea3/

Genes (435):
Erf, Kctd17, Midn, Upp1, Tmem79, Nrtn, Ccdc68, Klhl24, Rpl22, Tmbim1, Dnaja3, Golga3, Cpne8, Dennd4b, B4galnt4, Zbtb45, Cabp7, Lsm4, Rab5a, Gtf2a2, Lama5, Elmod2, Smad6, U2af1, Eya1,
Elovl7, Lefty2, Rps10, Tpd52, Crot, Stk38, Btbd1, Cyb5r2, Gmfg, Sh3bp1, Rif1, Scp2, Trim6, Spry2, Cic, Pnpt1, Trim71, Icam1, Mtmr12, Wfdc2, Tmem106a, Cacnb1, Myc, Nol3, Cyb561, Noc4l,
C1qtnf9, Cyp7b1, Ldhb, Cdkn1a, Ptges3, Lgals12, Unc13a, Hspa8, Adck1, Ap3d1, Pnma2, Trim72, Necap2, Epha7, Syn3, Ndufs7, Ddah1, Hsd3b7, Ddx59, Junb, Smad7, Pknox1, Ckb, Zmpste24, Hcn3,
Slc25a36, Ttk, Pak6, Ier3, Cpne3, Rrn3, Serpine1, Nr2f6, Trap1, Sbk1, Wdr55, Arf6, Lman1, Pcolce, Pim1, Whr1, Klf9, Efemp2, Ada, Morc1, Slc16a6, Leng1, Cish, Mitd1, Nod2,
Mrpl30, Pura, Arhgef12, Mospd3, Tfg, Ddx51, P2rx4, Rps28, Cmtm6, Galns, Tmed9, Prdx1, Csf1, Sntb2, Rtn4, Zfp36, Alkbh5, Ippk, Scamp3, Smarca1, Cldn4, Lrrc34, Gtpbp6, Hmgb2, Slc6a7,
Rnf185, Apbb2, Capns1, Rbm18, Fignl1, Cul3, Rpap1, Fchsd2, Psen2, Trip12, Chmp4c, Tcea3, Ptma, Nfu1, Skap2, Ephb4, Dnttip2, Hoxb13, Ccne1, Nup153, A2m, Gcsh, Sfi1, Paqr8, Jak3,
Pih1d1, Mark4, Sdhb, Sec63, Gldc, Arl6ip1, Brf1, Napg, Scgb3a1, Map3k1, Eif5a, Nupr1, Asf1b, Cd38, Rars2, Sntg2, Uspl1, Cartpt, H6pd, Fbxo36, Camta1, Thap1, Gjb3, Tmem40, Samd4b,
Arhgap27, C1rl, Ezh2, Phactr4, St3gal3, Coro1c, Ndufa13, Ubtd1, Mcl1, Pou5f1, Vill, Trh, Rps27a, Tut1, Ssbp4, Lrp10, Fabp3, Asxl1, Ndufa8, Tulp3, Xpo1, Snta1, Smoc1, Klk13, Irf1,
Dcp1a, Cstf3, Mycn, Myd88, Coro7, Hells, Lrrc2, Tssk6, Uck2, Adh7, Arl6ip5, Kras, Twf1, Tep1, Gclc, Dnajc6, Fbxl6, Qtgal, Aprt, Ropn1l, Socs2, Usp32, Fasn, Mllt6, Eif2ak2,
Arrdc2, Eef2k, Socs3, Sulf2, Adipor2, Cox6c, Wdr77, Armc10, Chmp2a, Sema4b, Pnpla1, Arsk, Agtrap, Asns, Asb16, Bbc3, Fbxw8, Slc9a2, Scap, Ddb1, Thrap3, Parp3, Riok2, Nfkbib, Npas1,
Anapc7, Hook2, Polr2f, Tnip2, Art1, Vdac1, Katnb1, Flot2, Slc43a1, Spsb1, Cripto, Sirt2, Ier2, Prmt8, Hcfc1r1, Kifc3, Ubc, Ppp2r5b, Dnajb11, Helb, Nfat5, Pdk4, Plscr1, Ly6g6d, Gsr,
Parp16, Il6st, Herc2, Trim25, Stat3, Nipa2, Ncapd2, Kpna4, Ddx3x, Ube2l3, Cit, Mrpl51, Fn1, Psmb2, Fah, Tfam, Ddx5, Nme1, Aldh16a1, Slc41a1, Rapgef1, Stag1, Cog4, Vps4a, Pdss2,
Slc25a4, Eif1, Cbx3, Fbxo15, Rrp9, Atf6, Nup98, Etv6, Nr1d1, Fastk, Relb, Cmas, Dpep3, Slc27a2, Ankmy2, Hsd17b11, Mybph, Sox2, Nfxl1, Ednrb, Spats1, Spc24, Wsb2, Ikzf4, Dlc1,
Mdc1, Clybl, Nxt1, Adhfe1, Cd63, Gfpt2, Chrd, Ier3ip1, Mpnd, Oplah, Nup88, Tiparp, Ptpn6, Tal1, Foxp4, Sbno1, Psmd3, Fbxl13, Fos, Gpr146, Sf3b3, Slc15a1, Cpne1, Trappc5, Zfp42,
Lama1, Jrk, Pabpc1, Mgat4c, Ccnd1, Eef1e1, Pros1, Rbak, Gls, Hltf, Nanog, Stx16, Mbd3, Mybl2, Taf1c, Mt3, Topors, Rfc5, Bcl6, Liph, Osbpl1a, Apoe, Sigirr, Fyttd1, Ppme1,
Tbc1d15, Cdc42ep4, Endog, Bcl3, Tomm40l, Dalrd3, Rab3il1, Sncg, Tcf4, Mdk, Gfod2, Aaas, Lpp, Fhod3, Vti1a, Krcc1, Clk2, Nfkb1, Calm2, Rpain, Nf2, Armc6, Cobl, Zdhhc6, Nolc1,
Rab14, Mapda, Pde9a, Odc1, Arl15, Ppp1cc, Atg10, Msx1, Brca2, Tbc1d4, Eif2b5, Morn3, Prodh, Amacr, Trappc2l, Cttn, Ccna2, Aco1, Mrrf, Vps28, Zcwpw1, Clec12a, Cxxc1, Hes5, Pipox,
Nipsnap3a, Pcdh18, Smg5, Map3k14, Bcl9l, Pprc1, Itgb1, Dido1, Ergic2

Study: PMID:1855785
